# 15791284-Table1

Organism: Homo sapiens
Source: Harmonizome dataset GeneSigDB Published Gene Signatures
Set type: PubMedID
Association: gene-PubMedID associations by PubMedID of publication reporting gene signature
Measurement: association by data aggregation

Genes (16):
BTN3A3, C4BPA, CALML5, CELA2B, CP, CPB1, FGA, LEFTY1, LTF, REG1B, REG3A, RPS19, SERPINA3, STEAP3, TMEM140, VAMP8

Study: PMID:15791284
Link: http://genesigdb.org/genesigdb/signaturedetail.jsp?signatureId=15791284-Table1
